Organism: Schizosaccharomyces pombe
Source: PomBase single-locus phenotype annotations

Genes whose perturbation gives this phenotype (1):
- cdc2 (cyclin-dependent protein kinase Cdk1/Cdc2): cdc2-3w (amino_acid_mutation, Not assayed or wild type, Enzyme assay data) PMID:37787465

Phenotype: increased lactate dehydrogenase activity
A molecular function phenotype in which the observed rate of lactate dehydrogenase activity is increased.
Identifier: FYPO:0008231
Parent terms: is a increased catalytic activity
